MRPS31 (Homo sapiens): relations recorded in curated interaction databases

MRPS31 interacts with AARS2 (BioGRID) [PMID 34079125]; ABT1 (BioGRID) [PMID 33961781]; ACAD9 (BioGRID) [PMID 32877691]; AIFM1 (IntAct/BioGRID) [PMID 29568061, 34079125]; AKAP8 (BioGRID) [PMID 35831314]; ALYREF (IntAct/BioGRID) [PMID 30833792]; AMOT (IntAct/BioGRID) [PMID 24981860]; AMOTL1 (BioGRID) [PMID 24981860]; ANLN (BioGRID) [PMID 31586073]; APOBEC3D (BioGRID) [PMID 33961781]; APOO (BioGRID) [PMID 32877691]; ARL14 (BioGRID) [PMID 35844135]; ARL2 (BioGRID) [PMID 35844135]; ARMC8 (BioGRID) [PMID 29911972]; ATAD3A (IntAct) [PMID 22453275]; ATAD3B (IntAct) [PMID 22453275]; AUH (BioGRID) [PMID 32877691]; AURKA (IntAct/BioGRID) [PMID 32707033]; AURKAIP1 (IntAct/BioGRID) [PMID 28514442, 29568061, 32737313, 33961781]; AURKB (IntAct/BioGRID) [PMID 32707033]; AXL (IntAct/BioGRID) [PMID 31980649, 35384245]; BAP1 (BioGRID) [PMID 35446349]; BHLHA15 (IntAct/BioGRID) [PMID 28514442]; BIRC3 (BioGRID) [PMID 30948266]; BLK (IntAct/BioGRID) [PMID 32707033].
MRPS31 interacts with BTRC (BioGRID) [PMID 25900982]; C1QBP (BioGRID) [PMID 32877691]; C8orf82 (BioGRID) [PMID 32877691]; CCDC59 (IntAct/BioGRID) [PMID 28514442, 33961781]; CCDC90B (BioGRID) [PMID 32877691]; CDK19 (BioGRID) [PMID 26186194, 28514442, 33961781]; CELF1 (BioGRID) [PMID 29395067]; CFAP20 (IntAct/BioGRID) [PMID 27173435]; CFTR (IntAct) [PMID 36012204]; CGAS (BioGRID) [PMID 30471916]; CHCHD1 (IntAct/BioGRID) [PMID 32737313, 32877691]; CKM (BioGRID) [PMID 33961781]; CLK3 (IntAct/BioGRID) [PMID 32707033]; CLPB (BioGRID) [PMID 32877691]; CLPP (BioGRID) [PMID 32628020]; COX15 (BioGRID) [PMID 32877691]; COX4I1 (BioGRID) [PMID 34079125]; COX8A (BioGRID) [PMID 34079125]; CPSF7 (BioGRID) [PMID 22939629]; CRYZ (BioGRID) [PMID 32877691]; CS (BioGRID) [PMID 32877691, 34079125]; CSNK2A1 (BioGRID) [PMID 35831314]; CUL3 (IntAct/BioGRID) [PMID 21145461, 35563538]; CUL7 (BioGRID) [PMID 31343991]; DAP3 (IntAct/BioGRID) [PMID 24981860, 26186194, 26344197, 28514442, 32737313, 33961781].
MRPS31 interacts with DAZL (BioGRID) [PMID 29395067]; DDRGK1 (BioGRID) [PMID 32807901]; DDX28 (BioGRID) [PMID 32877691]; DHX30 (BioGRID) [PMID 32877691]; DIABLO (BioGRID) [PMID 32877691]; DLD (IntAct/BioGRID) [PMID 29128334]; DNAJA3 (BioGRID) [PMID 33957083]; DNAJC15 (BioGRID) [PMID 33957083]; DNAJC19 (BioGRID) [PMID 33957083]; DNAJC21 (BioGRID) [PMID 33957083]; DNAJC28 (BioGRID) [PMID 33957083]; DNAJC30 (BioGRID) [PMID 33957083]; DNAJC4 (BioGRID) [PMID 33957083]; DNAJC8 (BioGRID) [PMID 33957083]; DUSP1 (IntAct/BioGRID) [PMID 31980649]; E4F1 (IntAct/BioGRID) [PMID 28514442, 33961781]; EEF1A1 (HPRD) [PMID 16169070]; EFTUD2 (BioGRID) [PMID 28515276]; EIF6 (BioGRID) [PMID 16169070]; ELAVL1 (BioGRID) [PMID 29395067]; ESR1 (IntAct/BioGRID) [PMID 21182203, 31527615]; ESR2 (IntAct/BioGRID) [PMID 21182203]; EXD2 (BioGRID) [PMID 32877691]; FAM120A (BioGRID) [PMID 33961781]; FAM177A1 (IntAct/BioGRID) [PMID 28514442].
MRPS31 interacts with FASTKD2 (BioGRID) [PMID 32877691]; FASTKD3 (IntAct/BioGRID) [PMID 20869947, 32877691]; FASTKD5 (BioGRID) [PMID 32877691]; FBL (IntAct/BioGRID) [PMID 29568061]; FBXW7 (BioGRID) [PMID 33658012]; FGFR1 (IntAct/BioGRID) [PMID 31980649]; FGFR3 (IntAct/BioGRID/HPRD) [PMID 16169070, 35384245]; FHIP1B (IntAct) [PMID 34882091]; FHIP2B (IntAct) [PMID 34882091]; FLOT1 (BioGRID) [PMID 22939629]; FLT4 (IntAct/BioGRID) [PMID 35384245]; FUBP3 (BioGRID) [PMID 29395067]; FZR1 (BioGRID) [PMID 33306668]; GADD45GIP1 (IntAct) [PMID 32737313]; GATD3 (BioGRID) [PMID 32877691]; GFM1 (IntAct/BioGRID) [PMID 32737313, 32877691]; GFM2 (BioGRID) [PMID 32877691]; GLI4 (BioGRID) [PMID 33961781]; GNL2 (BioGRID) [PMID 33961781]; GRSF1 (BioGRID) [PMID 23473034, 29395067, 32877691]; H1-7 (BioGRID) [PMID 33961781]; H2AB2 (BioGRID) [PMID 33961781]; H2AB3 (BioGRID) [PMID 33961781]; H2AC11 (BioGRID) [PMID 33961781]; H2AC13 (BioGRID) [PMID 33961781].
MRPS31 interacts with H2AC14 (BioGRID) [PMID 35831314]; H2AC15 (BioGRID) [PMID 33961781]; H2AC16 (BioGRID) [PMID 33961781]; H2AC17 (BioGRID) [PMID 33961781]; HEXIM1 (BioGRID) [PMID 29845934]; HINT2 (BioGRID) [PMID 32877691]; HNRNPA1 (BioGRID) [PMID 25324306]; HNRNPL (BioGRID) [PMID 35271311]; HNRNPR (IntAct/BioGRID) [PMID 28514442]; HNRNPU (BioGRID) [PMID 33961781]; HSCB (BioGRID) [PMID 33957083]; HSPA9 (BioGRID) [PMID 33957083]; HSPD1 (IntAct/BioGRID) [PMID 29568061]; IGF1R (IntAct/BioGRID) [PMID 35384245]; IGF2BP1 (BioGRID) [PMID 29395067]; IGF2BP2 (BioGRID) [PMID 29395067]; IGF2BP3 (BioGRID) [PMID 33961781]; IMMP2L (IntAct/BioGRID) [PMID 31617661]; ITGB3BP (IntAct) [PMID 16169070]; IWS1 (BioGRID) [PMID 35831314]; JUN (IntAct) [PMID 25609649]; KIF14 (BioGRID) [PMID 31586073]; KLF12 (IntAct/BioGRID) [PMID 35140242]; KLF15 (IntAct/BioGRID) [PMID 35140242]; KLF16 (IntAct/BioGRID) [PMID 35140242].
MRPS31 interacts with KLF4 (IntAct/BioGRID) [PMID 35140242]; L1TD1 (IntAct) [PMID 25702638]; LAMP1 (BioGRID) [PMID 34079125]; LARP7 (BioGRID) [PMID 26725010, 29845934]; LIN28A (IntAct/BioGRID) [PMID 33961781, 34816099]; LONP1 (BioGRID) [PMID 32877691]; LRPPRC (BioGRID) [PMID 32877691]; LRRK2 (IntAct) [PMID 31046837]; LTK (IntAct/BioGRID) [PMID 35384245]; LYST (BioGRID) [PMID 11984006]; MAFB (BioGRID) [PMID 31822558]; MAST1 (IntAct/BioGRID) [PMID 32707033]; MAST3 (IntAct/BioGRID) [PMID 25852190]; MCAT (BioGRID) [PMID 33961781]; MCF2L2 (IntAct/BioGRID) [PMID 32203420]; MCU (BioGRID) [PMID 32877691]; MCUB (BioGRID) [PMID 32877691]; MCUR1 (BioGRID) [PMID 32877691]; MDH2 (BioGRID) [PMID 32877691]; MEPCE (BioGRID) [PMID 29845934]; METTL15 (BioGRID) [PMID 32877691]; METTL17 (BioGRID) [PMID 32877691, 33961781]; MEX3B (BioGRID) [PMID 29395067]; MEX3C (IntAct) [PMID 22863774]; MGST3 (IntAct) [PMID 29568061].
MRPS31 interacts with MRM1 (BioGRID) [PMID 29568061]; MRPL10 (IntAct) [PMID 32737313]; MRPL11 (IntAct/BioGRID) [PMID 32737313, 32877691]; MRPL12 (IntAct) [PMID 32737313]; MRPL13 (IntAct) [PMID 32737313]; MRPL14 (IntAct) [PMID 32737313]; MRPL15 (IntAct) [PMID 32737313]; MRPL16 (IntAct) [PMID 32737313]; MRPL17 (IntAct) [PMID 32737313]; MRPL19 (IntAct) [PMID 32737313]; MRPL2 (IntAct/BioGRID) [PMID 32737313, 33961781]; MRPL20 (IntAct) [PMID 32737313]; MRPL21 (IntAct) [PMID 32737313]; MRPL23 (IntAct) [PMID 32737313]; MRPL24 (IntAct) [PMID 32737313]; MRPL27 (IntAct) [PMID 32737313]; MRPL28 (IntAct) [PMID 32737313]; MRPL3 (IntAct) [PMID 32737313]; MRPL30 (IntAct) [PMID 32737313]; MRPL32 (IntAct) [PMID 32737313]; MRPL33 (IntAct) [PMID 32737313]; MRPL34 (IntAct) [PMID 32737313]; MRPL35 (IntAct) [PMID 32737313]; MRPL36 (IntAct) [PMID 32737313]; MRPL37 (IntAct) [PMID 32737313].
MRPS31 interacts with MRPL38 (IntAct) [PMID 32737313]; MRPL39 (IntAct) [PMID 32737313]; MRPL4 (IntAct) [PMID 32737313]; MRPL40 (IntAct) [PMID 32737313]; MRPL41 (IntAct) [PMID 32737313]; MRPL42 (IntAct) [PMID 32737313]; MRPL43 (IntAct) [PMID 32737313]; MRPL44 (IntAct) [PMID 32737313]; MRPL45 (IntAct) [PMID 32737313]; MRPL46 (IntAct) [PMID 32737313]; MRPL47 (IntAct) [PMID 32737313]; MRPL48 (IntAct) [PMID 32737313]; MRPL49 (IntAct) [PMID 32737313]; MRPL50 (IntAct) [PMID 32737313]; MRPL51 (IntAct) [PMID 32737313]; MRPL53 (IntAct) [PMID 32737313]; MRPL54 (IntAct) [PMID 32737313]; MRPL55 (IntAct) [PMID 32737313]; MRPL57 (IntAct) [PMID 32737313]; MRPL58 (IntAct/BioGRID) [PMID 20186120, 32737313, 32877691]; MRPL9 (IntAct) [PMID 32737313]; MRPS10 (IntAct/BioGRID) [PMID 26186194, 28514442, 32737313, 33961781]; MRPS11 (IntAct/BioGRID) [PMID 26186194, 28514442, 32737313, 33961781]; MRPS12 (IntAct/BioGRID) [PMID 32737313, 32877691]; MRPS14 (IntAct/BioGRID) [PMID 24981860, 26186194, 28514442, 32737313, 33961781].
MRPS31 interacts with MRPS15 (IntAct/BioGRID) [PMID 26186194, 28514442, 32737313, 33961781]; MRPS16 (IntAct/BioGRID) [PMID 24981860, 32737313, 33961781]; MRPS17 (IntAct/BioGRID) [PMID 32737313, 33961781]; MRPS18A (IntAct) [PMID 32737313]; MRPS18B (IntAct/BioGRID) [PMID 26186194, 28514442, 32737313, 33961781]; MRPS18C (IntAct/BioGRID) [PMID 26186194, 28514442, 32737313, 33961781]; MRPS2 (IntAct/BioGRID) [PMID 24981860, 26186194, 28514442, 32737313, 33961781]; MRPS21 (IntAct/BioGRID) [PMID 26186194, 28514442, 32737313, 33961781]; MRPS22 (IntAct/BioGRID) [PMID 24981860, 26186194, 32737313, 33961781]; MRPS23 (IntAct/BioGRID) [PMID 24981860, 26186194, 26344197, 28514442, 32737313, 33961781]; MRPS24 (IntAct/BioGRID) [PMID 24981860, 26186194, 28514442, 32737313, 33961781]; MRPS25 (IntAct/BioGRID) [PMID 26186194, 28514442, 32737313, 33961781]; MRPS26 (IntAct/BioGRID) [PMID 26186194, 28514442, 32737313, 32877691, 33961781]; MRPS27 (IntAct/BioGRID) [PMID 26186194, 28514442, 32737313, 33961781]; MRPS28 (IntAct/BioGRID) [PMID 24981860, 26186194, 32737313]; MRPS30 (IntAct) [PMID 32737313]; MRPS33 (IntAct/BioGRID) [PMID 26186194, 28514442, 32737313, 33961781]; MRPS34 (IntAct/BioGRID) [PMID 26186194, 28514442, 32737313, 33961781]; MRPS35 (IntAct/BioGRID) [PMID 24981860, 26186194, 26344197, 28514442, 32737313, 33961781]; MRPS5 (IntAct/BioGRID) [PMID 26186194, 28514442, 32737313, 33961781]; MRPS6 (IntAct/BioGRID) [PMID 26186194, 32737313, 33961781]; MRPS7 (IntAct/BioGRID) [PMID 26186194, 26344197, 28514442, 32737313, 33961781]; MRPS9 (IntAct/BioGRID) [PMID 24981860, 26186194, 26344197, 28514442, 32737313, 33961781]; MRRF (BioGRID) [PMID 32877691]; MTERF3 (BioGRID) [PMID 32877691].
MRPS31 interacts with MTFMT (BioGRID) [PMID 32877691]; MTG1 (BioGRID) [PMID 32877691]; MTG2 (BioGRID) [PMID 32877691]; MTIF2 (BioGRID) [PMID 32877691]; MTIF3 (BioGRID) [PMID 32877691]; MTNAP1 (BioGRID) [PMID 32877691]; MTRES1 (BioGRID) [PMID 32877691]; MTRF1 (BioGRID) [PMID 32877691]; MTRF1L (BioGRID) [PMID 32877691]; MTRFR (BioGRID) [PMID 32877691]; MYC (BioGRID) [PMID 35013218, 36424410]; MYCN (BioGRID) [PMID 35013218]; MYO3B (IntAct/BioGRID) [PMID 32707033]; NANOG (BioGRID) [PMID 26687479]; NFKB1 (IntAct) [PMID 25609649]; NFX1 (BioGRID) [PMID 31059266]; NGRN (BioGRID) [PMID 32877691]; NOA1 (BioGRID) [PMID 33961781]; NOL12 (IntAct/BioGRID) [PMID 26186194, 28514442]; NOLC1 (BioGRID) [PMID 35831314]; NR2C2 (BioGRID) [PMID 30463901]; NUDCD2 (BioGRID) [PMID 32665550]; OBSL1 (BioGRID) [PMID 31343991]; OTC (BioGRID) [PMID 32877691]; PADI4 (IntAct/BioGRID) [PMID 24981860].
MRPS31 interacts with PALS1 (IntAct) [PMID 33060197]; PARL (IntAct/BioGRID) [PMID 31617661]; PDGFB (IntAct/BioGRID) [PMID 28514442, 33961781]; PDGFRB (IntAct/BioGRID) [PMID 35384245]; PDHA1 (BioGRID) [PMID 34079125]; PDK1 (IntAct/BioGRID) [PMID 29568061]; PHB2 (BioGRID) [PMID 34079125]; PLEKHA4 (BioGRID) [PMID 31091453]; PMPCA (BioGRID) [PMID 32877691]; PMPCB (BioGRID) [PMID 32877691]; POTEF (BioGRID) [PMID 33961781]; PPAN (IntAct/BioGRID) [PMID 28514442]; PRKN (BioGRID) [PMID 24244333]; PRR3 (BioGRID) [PMID 33961781]; PRRC2A (BioGRID) [PMID 29395067]; PSKH1 (IntAct/BioGRID) [PMID 32707033]; PTCD3 (IntAct/BioGRID) [PMID 24981860, 26186194, 26344197, 28514442, 32737313, 33961781]; PTPN11 (IntAct) [PMID 35384245]; PTPRR (IntAct/BioGRID) [PMID 31980649]; PYGM (BioGRID) [PMID 33961781]; RBM3 (BioGRID) [PMID 26472337]; RBM39 (BioGRID) [PMID 28302793, 35271311]; RBM42 (IntAct/BioGRID) [PMID 28514442]; RBMS2 (BioGRID) [PMID 33961781]; RC3H1 (BioGRID) [PMID 30209976].
MRPS31 interacts with RECQL4 (BioGRID) [PMID 29229926]; REXO4 (BioGRID) [PMID 33961781]; RHOG (BioGRID) [PMID 31871319]; RMND1 (BioGRID) [PMID 32877691]; RNF123 (BioGRID) [PMID 29676528]; ROR1 (IntAct/BioGRID) [PMID 35384245]; RPL10 (BioGRID) [PMID 33961781]; RPL13 (BioGRID) [PMID 33961781]; RPL17 (BioGRID) [PMID 33961781]; RPL18 (IntAct/BioGRID) [PMID 28514442]; RPL26 (BioGRID) [PMID 33961781]; RPL26L1 (BioGRID) [PMID 33961781]; RPL27A (BioGRID) [PMID 33961781]; RPL35 (BioGRID) [PMID 33961781]; RPL37 (BioGRID) [PMID 33961781]; RPL4 (BioGRID) [PMID 33961781]; RPL6 (BioGRID) [PMID 26186194, 33961781]; RPS6 (IntAct/BioGRID) [PMID 29568061, 33961781]; RPS8 (IntAct/BioGRID) [PMID 26186194, 28514442]; RPS9 (BioGRID) [PMID 33961781]; RPUSD3 (BioGRID) [PMID 32877691]; RPUSD4 (BioGRID) [PMID 32877691]; RRS1 (IntAct/BioGRID) [PMID 28514442, 33961781]; RUFY1 (BioGRID) [PMID 36282215]; SARNP (BioGRID) [PMID 22939629].
MRPS31 interacts with SCO1 (IntAct/BioGRID) [PMID 29568061]; SETDB1 (HPRD) [PMID 16169070]; SLC16A11 (IntAct) [PMID 28666119]; SLC25A12 (BioGRID) [PMID 32877691]; SLC25A51 (BioGRID) [PMID 32877691]; SLIRP (BioGRID) [PMID 32877691]; SLX4 (IntAct) [PMID 19596235]; SMURF2 (BioGRID) [PMID 23973329]; SNAI1 (BioGRID) [PMID 29331416]; SNRNP70 (IntAct/BioGRID) [PMID 28514442, 29802200, 33961781]; SOX15 (IntAct/BioGRID) [PMID 35140242]; SOX2 (IntAct/BioGRID) [PMID 35140242]; SRP14 (BioGRID) [PMID 33961781]; SRPK3 (IntAct/BioGRID) [PMID 32707033]; SRPRB (BioGRID) [PMID 22939629]; SRSF3 (BioGRID) [PMID 33961781]; SRSF5 (BioGRID) [PMID 33961781]; SRSF7 (BioGRID) [PMID 33961781]; SSBP1 (IntAct/BioGRID) [PMID 22453275, 32877691]; STAT3 (IntAct/BioGRID) [PMID 21988832]; SURF1 (BioGRID) [PMID 32877691]; SYK (IntAct/BioGRID) [PMID 32707033]; TACO1 (BioGRID) [PMID 32877691]; TAGLN (IntAct) [PMID 32774160]; TBRG4 (BioGRID) [PMID 32877691].
MRPS31 interacts with TCF7L2 (IntAct/BioGRID) [PMID 30833792]; TEFM (BioGRID) [PMID 32877691]; TFAM (IntAct/BioGRID) [PMID 22453275, 32877691]; TIMM29 (BioGRID) [PMID 32877691]; TLX2 (IntAct/BioGRID) [PMID 35140242]; TMEM70 (BioGRID) [PMID 32877691]; TP53 (HPRD) [PMID 16169070]; TRA2A (IntAct/BioGRID) [PMID 26186194, 28514442, 33961781]; TRAP1 (BioGRID) [PMID 34079125]; TRIM28 (BioGRID) [PMID 29955894]; TRIM67 (BioGRID) [PMID 36215168]; TRMT10B (IntAct/BioGRID) [PMID 26186194, 28514442, 33961781]; TRMT61B (IntAct/BioGRID) [PMID 29568061]; TRUB2 (BioGRID) [PMID 32877691]; TSFM (BioGRID) [PMID 32877691]; TUFM (BioGRID) [PMID 32877691]; TULP3 (BioGRID) [PMID 33187986]; UBC (BioGRID) [PMID 16196087]; UNC119 (HPRD) [PMID 16169070]; USP11 (BioGRID) [PMID 36490346]; USP42 (IntAct/BioGRID) [PMID 19615732]; VWA8 (BioGRID) [PMID 32877691]; XRN2 (BioGRID) [PMID 29395067]; YBX1 (IntAct/BioGRID) [PMID 22118625, 33961781]; YBX2 (BioGRID) [PMID 33961781].
MRPS31 interacts with ZBTB48 (IntAct/BioGRID) [PMID 28514442, 33961781]; ZC3H3 (BioGRID) [PMID 26186194, 33961781]; ZC3HAV1 (IntAct/BioGRID) [PMID 28514442, 29395067, 33961781]; ZFC3H1 (IntAct/BioGRID) [PMID 28514442]; ZNF17 (BioGRID) [PMID 33961781]; ZNF324B (IntAct/BioGRID) [PMID 28514442]; ZNF331 (IntAct/BioGRID) [PMID 28514442, 33961781]; ZNF346 (BioGRID) [PMID 33961781]; ZNF460 (BioGRID) [PMID 33961781]; ZNF467 (BioGRID) [PMID 33961781]; ZNF574 (BioGRID) [PMID 33961781]; ZNF689 (BioGRID) [PMID 33961781]; ZNF707 (IntAct/BioGRID) [PMID 26186194, 28514442, 33961781]; ZNF746 (BioGRID) [PMID 25315684]; ZNF764 (BioGRID) [PMID 33961781]; ZRANB1 (BioGRID) [PMID 35944360].
MRPS31 is in a complex with AURKAIP1 (IntAct) [PMID 14681455, 25838379, 26789594, 27023846]; CHCHD1 (IntAct) [PMID 14681455, 25838379, 26789594, 27023846]; DAP3 (IntAct/CORUM) [PMID 14681386, 14681455, 25838379, 26789594, 27023846]; KGD4 (CORUM) [PMID 14681386]; LACTB (CORUM) [PMID 14681386]; MRPL1 (CORUM) [PMID 14681386]; MRPL10 (CORUM) [PMID 14681386]; MRPL11 (CORUM) [PMID 14681386]; MRPL12 (CORUM) [PMID 14681386]; MRPL13 (CORUM) [PMID 14681386]; MRPL14 (CORUM) [PMID 14681386]; MRPL15 (CORUM) [PMID 14681386]; MRPL16 (CORUM) [PMID 14681386]; MRPL17 (CORUM) [PMID 14681386]; MRPL18 (CORUM) [PMID 14681386]; MRPL19 (CORUM) [PMID 14681386]; MRPL2 (CORUM) [PMID 14681386]; MRPL20 (CORUM) [PMID 14681386]; MRPL21 (CORUM) [PMID 14681386]; MRPL22 (CORUM) [PMID 14681386]; MRPL23 (CORUM) [PMID 14681386]; MRPL24 (CORUM) [PMID 14681386]; MRPL27 (CORUM) [PMID 14681386]; MRPL28 (CORUM) [PMID 14681386]; MRPL3 (CORUM) [PMID 14681386].
MRPS31 is in a complex with MRPL30 (CORUM) [PMID 14681386]; MRPL32 (CORUM) [PMID 14681386]; MRPL33 (CORUM) [PMID 14681386]; MRPL34 (CORUM) [PMID 14681386]; MRPL35 (CORUM) [PMID 14681386]; MRPL36 (CORUM) [PMID 14681386]; MRPL37 (CORUM) [PMID 14681386]; MRPL38 (CORUM) [PMID 14681386]; MRPL39 (CORUM) [PMID 14681386]; MRPL4 (CORUM) [PMID 14681386]; MRPL40 (CORUM) [PMID 14681386]; MRPL41 (CORUM) [PMID 14681386]; MRPL42 (CORUM) [PMID 14681386]; MRPL43 (CORUM) [PMID 14681386]; MRPL44 (CORUM) [PMID 14681386]; MRPL45 (CORUM) [PMID 14681386]; MRPL46 (CORUM) [PMID 14681386]; MRPL47 (CORUM) [PMID 14681386]; MRPL48 (CORUM) [PMID 14681386]; MRPL49 (CORUM) [PMID 14681386]; MRPL50 (CORUM) [PMID 14681386]; MRPL51 (CORUM) [PMID 14681386]; MRPL52 (CORUM) [PMID 14681386]; MRPL53 (CORUM) [PMID 14681386]; MRPL54 (CORUM) [PMID 14681386].
MRPS31 is in a complex with MRPL55 (CORUM) [PMID 14681386]; MRPL9 (CORUM) [PMID 14681386]; MRPS10 (IntAct/CORUM) [PMID 14681386, 14681455, 25838379, 26789594, 27023846]; MRPS11 (IntAct/CORUM) [PMID 14681386, 14681455, 25838379, 26789594, 27023846]; MRPS12 (IntAct/CORUM) [PMID 14681386, 14681455, 25838379, 26789594, 27023846]; MRPS14 (IntAct/CORUM) [PMID 14681386, 14681455, 25838379, 26789594, 27023846]; MRPS15 (IntAct/CORUM) [PMID 14681386, 14681455, 25838379, 26789594, 27023846]; MRPS16 (IntAct/CORUM) [PMID 14681386, 14681455, 25838379, 26789594, 27023846]; MRPS17 (IntAct/CORUM) [PMID 14681386, 14681455, 25838379, 26789594, 27023846]; MRPS18A (CORUM) [PMID 14681386]; MRPS18B (IntAct/CORUM) [PMID 14681386, 14681455, 25838379, 26789594, 27023846]; MRPS18C (IntAct/CORUM) [PMID 14681386, 14681455, 25838379, 26789594, 27023846]; MRPS2 (IntAct/CORUM) [PMID 14681386, 14681455, 25838379, 26789594, 27023846]; MRPS21 (IntAct/CORUM) [PMID 14681386, 14681455, 25838379, 26789594, 27023846]; MRPS22 (IntAct/CORUM) [PMID 14681386, 14681455, 25838379, 26789594, 27023846]; MRPS23 (IntAct/CORUM) [PMID 14681386, 14681455, 25838379, 26789594, 27023846]; MRPS24 (IntAct/CORUM) [PMID 14681386, 14681455, 25838379, 26789594, 27023846]; MRPS25 (IntAct/CORUM) [PMID 14681386, 14681455, 25838379, 26789594, 27023846]; MRPS26 (IntAct/CORUM) [PMID 14681386, 14681455, 25838379, 26789594, 27023846]; MRPS27 (IntAct/CORUM) [PMID 14681386, 14681455, 25838379, 26789594, 27023846]; MRPS28 (IntAct/CORUM) [PMID 14681386, 14681455, 25838379, 26789594, 27023846]; MRPS30 (CORUM) [PMID 14681386]; MRPS33 (IntAct/CORUM) [PMID 14681386, 14681455, 25838379, 26789594, 27023846]; MRPS34 (IntAct/CORUM) [PMID 14681386, 14681455, 25838379, 26789594, 27023846]; MRPS35 (IntAct/CORUM) [PMID 14681386, 14681455, 25838379, 26789594, 27023846].
MRPS31 is in a complex with MRPS5 (IntAct/CORUM) [PMID 14681386, 14681455, 25838379, 26789594, 27023846]; MRPS6 (IntAct/CORUM) [PMID 14681386, 14681455, 25838379, 26789594, 27023846]; MRPS7 (IntAct/CORUM) [PMID 14681386, 14681455, 25838379, 26789594, 27023846]; MRPS9 (IntAct/CORUM) [PMID 14681386, 14681455, 25838379, 26789594, 27023846]; PTCD3 (IntAct) [PMID 14681455, 25838379, 26789594, 27023846].